Relations of Homo sapiens ATOX1 in MSigDB transcription factor motif sets, through Pathway Commons

ATOX1 has its expression controlled by TCF3.